Organism: Saccharomyces cerevisiae S288C
Source: Alliance of Genome Resources disease annotations
Evidence codes: IEA electronic annotation

Associated genes (1):
- DNA2 (bifunctional ATP-dependent DNA helicase/ssDNA endodeoxyribonuclease DNA2): implicated via orthology, IEA based on DNA2 (Hsa)

Disease: autosomal dominant progressive external ophthalmoplegia with mitochondrial DNA deletions 6
A chronic progressive external ophthalmoplegia characterized by muscle weakness, mainly affecting the lower limbs, external ophthalmoplegia, exercise intolerance and mtDNA deletions that has material basis in heterozygous mutation in the DNA2 gene on chromosome 10q21.3.
Identifier: DOID:0111519
Synonyms: DNA2-related mitochondrial DNA deletion syndrome; mitochondrial DNA deletion syndrome with limb-girdle weakness; mitochondrial DNA deletion syndrome with progressive myopathy; mtDNA deletion syndrome with limb-girdle weakness; mtDNA deletion syndrome with progressive myopathy; PEOA6
Parent terms: is a autosomal dominant disease; is a chronic progressive external ophthalmoplegia
